# spermidine catabolic process

Organism: Arabidopsis thaliana
Source: Gene Ontology annotations
Aspect: biological process
Evidence codes: IEA electronic annotation

The chemical reactions and pathways resulting in the breakdown of spermidine, N-(3-aminopropyl)-1,4-diaminobutane.

Genes annotated directly (3):
- PAO2 (polyamine oxidase 2): involved in, IEA
- PAO3 (polyamine oxidase 3): involved in, IEA
- PAO4 (polyamine oxidase 4): involved in, IEA

Identifier: GO:0046203
Synonyms: spermidine breakdown; spermidine catabolism; spermidine degradation
Parent terms: is a polyamine catabolic process; is a spermidine metabolic process
